# GMP kinase activity

Organism: Xenopus tropicalis
Source: Gene Ontology annotations
Aspect: molecular function
Evidence codes: IBA biological aspect of ancestor; IEA electronic annotation

Catalysis of the reaction: ATP + GMP = ADP + GDP.

Genes annotated directly (2):
- guk1 (guanylate kinase 1): enables, IEA; IBA
- lrguk (leucine-rich repeats and guanylate kinase domain containing): enables, IBA

Identifier: GO:0004385
Parent terms: is a nucleoside monophosphate kinase activity
